# POGK (pogo transposable element derived with KRAB domain)

Organism: Homo sapiens
Source: ChEA3, ARCHS4 co-expression library
Content: the 300 genes whose expression follows the factor's most closely across public RNA-seq samples

Co-expressed genes (300):
HDGF, ZNF664, NMTRS-TGA3-1, IGHD1-1, IGHD1-14, IGHD1-20, IGHD1-26, IGHD1-7, IGHD1OR15-1A, IGHD1OR15-1B, IGHD2-21, IGHD4-11, IGHD4-17, IGHD4-23, IGHD4-4, IGHD4OR15-4A, IGHD4OR15-4B, IGHD5-12, IGHD5-18, IGHD5-24, IGHD5-5, IGHD5OR15-5A, IGHD5OR15-5B, IGHD6-13, IGHD6-19,
IGHD6-25, IGHD6-6, IGHD7-27, IGHVIII-22-2, TRBD1, TRDD1, TRDD2, TRDD3, ELOCP4, TRIM60P10Y, IGHD3OR15-3A, IGHD3OR15-3B, KRTAP5-14P, ELOCP13, TSPY21P, YWHAEP2, TSPY16P, PIP5K1A, IGHD2OR15-2A, IGHD2OR15-2B, DHX9, MTND3P3, ELOCP9, BLTP2, CDY8P,
MTND3P20, FAM168B, HNRNPU, GTF2I, CAPRIN1, LARP1, IGKV2D-36, PRRC2B, IPO7, NUFIP2, KPNB1, ELOCP10, ELOCP34, HUWE1, SF3B3, CPSF7, CRIPTOP1, ILF3, PRPF8, PANK3, SMG5, BRK1P2, USP9YP24, GCN1, CLTC,
EIF4B, TYRL, U2AF2, NOP9, PRRC2A, EIF4G1, IGHVII-67-1, UBE2V1P7, TOMM20, HNRNPL, ELOCP17, LMNB1, CHD4, MAT2A, PRKDC, SSRP1, SFPQ, GTF3C4, HNRNPUL1, XPO1, WDR82, RBMY2UP, NSD2, UBQLN4, RBM12,
SRSF1, SP1, NUP205, APH1A, SNRNP200, RAD23B, COPB1, TCF20, TRRAP, SLC7A1, FKBP4, UBE2Q1, UBE3C, NSD1, PRPF19, CBX2, SREBF2, FUS, EEF2, GANAB, GNB1, TNPO1, NRAS, JPT2, AP2B1,
NUCKS1, URB1, POLR1A, HNRNPK, RCC2, TSSK5P, UBTF, INCENP, UHMK1, HCFC1, DDB1, NONO, ACLY, ARF3, CANX, CSDE1, KDM5C, PURB, ABHD17AP7, EIF4G2, CAD, TMPO, CNOT1, ZNF512B, ACACA,
URB2, LRPPRC, SMCR8, PDS5A, TNPO2, SEC16A, LRRC59, LMNB2, RBM15B, CELSR2, ANKRD52, NACC1, CKAP5, UBAP2L, ATXN7L3, GTF3C1, ELOCP11, ELOCP16, LSM14B, ICE1, YBX1, ARHGAP35, SERBP1, ANAPC1, MTA2,
DDX21, RRP1B, MTCL2, USP5, CHML, IGSF3, DENND11, RNF169, ZFP91, YWHAG, TOPBP1, NCAPD2, NUP153, FAM168A, RNF40, SRCAP, CLPTM1L, COPA, SELENOI, FAM120A, PTPN11, BAZ1B, EIF3B, ADAR, POM121,
HNRNPAB, ZC3H11A, IARS2, DCAF7, FAM20B, SMG7, RACGAP1, TRIM28, MAZ, TRAF4, UBA1, CREBZF, DYNLL2, SMARCD1, TRIO, RAI1, NR2C2, UBR5, AARS1, GOLGA2P7, CCAR2, DDX42, NOL6, SERF2, ZDHHC9,
NDUFA13, ACIN1, TUBB, IGHVII-49-1, PLCG1, RPL4, DYNC1H1, RPRD2, DDX10, LRRC58, XPOT, WBP1LP12, IGHV1OR16-2, POGZ, CERS2, RPS21P8, HEATR1, SENP3, TAOK2, PSMB1, DHFR, DDX23, LAMTOR4, STRN, DHX37,
ZDHHC5, CAMSAP2, AHCTF1, JRK, SCRN1, UPF1, PAQR4, MTMR4, IGLV3-31, TASOR2, SMARCD2, CENPB, B2M, KCTD3, TICRR, SCRIB, CCDC85C, DHX15, UBQLN1, ROMO1, GSE1, NOTCH2, SMC1A, UBA2, ZNF24,
REPIN1, HNRNPA0, FBXL19, KIFC1, ZNF629, SF3B2, MTPN, PPP1R15B, MED13L, E2F1, ZNF217, NUP210, AFF4, SRRM2, CAND1, COX5B, DDX17, NUP188, FUBP3, PES1, NSUN2, EEF1G, NEURL4, ENSA, FEM1B
